Disease: holoprosencephaly 11
Species: Xenopus tropicalis
Database: Alliance of Genome Resources disease annotations
Description: A holoprosencephaly that has material basis in heterozygous mutation in the CDON gene on chromosome 11q24.
Identifier: DOID:0110877
Synonyms: CDON-RELATED CONDITION; HPE11
Parent terms: is a autosomal dominant disease; is a holoprosencephaly
Evidence codes: IEA electronic annotation

Associated genes (1):
- cdon (cell adhesion associated, oncogene regulated): implicated via orthology, IEA based on CDON (Hsa), Cdon (Mmu)
